Organism: Mus musculus
Source: miEAA, miRPathDB WikiPathways mature

microRNAs (1):
mmu-miR-3091-3p

microRNA set: Oxidation by Cytochrome P450
